developmental and epileptic encephalopathy 41
Caenorhabditis elegans, Alliance of Genome Resources disease annotations

A developmental and epileptic encephalopathy characterized by onset in the first days or weeks of life of seizures, severely impaired psychomotor development, and brain anomalies including delayed myelination, thin corpus callosum, and cerebral atrophy that has material basis in heterozygous mutation in the SLC1A2 gene on chromosome 11p13.

Identifier: DOID:0080442
Synonyms: DEE41; early infantile epileptic encephalopathy 41; EIEE41; SLC1A2-related condition
Parent terms: is a early infantile epileptic encephalopathy; is a autosomal dominant disease; is a developmental and epileptic encephalopathy
Evidence codes: IEA electronic annotation

Associated genes (5):
- glt-1 (Excitatory amino acid transporter): implicated via orthology, IEA based on Eaat2 (Dme), SLC1A2 (Hsa), slc1a2b (Dre)
- glt-3 (Putative sodium-dependent excitatory amino acid transporter glt-3): implicated via orthology, IEA based on Eaat2 (Dme), SLC1A2 (Hsa), slc1a2b (Dre)
- glt-5 (Amino acid transporter): implicated via orthology, IEA based on Eaat2 (Dme), SLC1A2 (Hsa), slc1a2b (Dre)
- glt-6 (Putative sodium-dependent excitatory amino acid transporter glt-6): implicated via orthology, IEA based on Eaat2 (Dme), SLC1A2 (Hsa), slc1a2b (Dre)
- glt-7 (Amino acid transporter): implicated via orthology, IEA based on Eaat2 (Dme), SLC1A2 (Hsa)
